Organism: Canis lupus familiaris
Source: Gene Ontology annotations
Aspect: biological process
Evidence codes: IBA biological aspect of ancestor; IEA electronic annotation; ISS sequence or structural similarity

Genes annotated directly (1):
- CTNNB1 (catenin beta 1): involved in, IEA; ISS

Genes annotated directly: involved in, IEA (8):
- CDH3 (cadherin 3)
- CDH15 (cadherin 15)
- FER (FER tyrosine kinase)
- CDH6 (cadherin 6)
- CDH16 (cadherin 16)
- CDH17 (cadherin 17)
- CDHR2 (cadherin related family member 2)
- MMP24 (matrix metallopeptidase 24)

Genes annotated directly: involved in, IBA; IEA (21):
CDH26, CDH10, CDH24, CDH18, CDH8, CDH1, CDH5, CDH22, CDH2, CDH9, CDH7, CDHR1, CDH20, FAT4, CDH11, LOC489647, CDH13, CDH19, CDH12, PLEKHA7, CDH4

Genes annotated directly: involved in, IBA (4):
- AFDN (afadin, adherens junction formation factor)
- CELSR1 (cadherin EGF LAG seven-pass G-type receptor 1)
- CELSR2 (cadherin EGF LAG seven-pass G-type receptor 2)
- CELSR3 (cadherin EGF LAG seven-pass G-type receptor 3)

GO term: cell-cell adhesion mediated by cadherin
The attachment of one cell to another cell via a cadherin, transmembrane proteins having repeating extracellular calcium ion binding domains.
Identifier: GO:0044331
Parent terms: is a cell-cell adhesion
